Disease: giant axonal neuropathy 2
Species: Rattus norvegicus
Database: Alliance of Genome Resources disease annotations
Description: An axonal neuopathy that is characterized by distal sensory impairment, lower extremity muscle weakness and atrophy, and giant axonal swelling with neurofilament accumulation, and has material basis in autosomal dominant inheritance of heterozygous mutation in the DDB1- and CUL4-associated factor 8 (DCAF8) gene on chromosome 1q23.
Identifier: DOID:0090069
Synonyms: DCAF8-related condition; GAN2; giant axonal neuropathy 2, autosomal dominant; giant axonal neuropathy, autosomal dominant
Parent terms: is a autosomal dominant disease; is a Giant Axonal Neuropathy
Evidence codes: IEA electronic annotation

Associated genes (1):
- Dcaf8 (DDB1 and CUL4 associated factor 8): implicated via orthology, IEA based on DCAF8 (Hsa)
